# peptidase inhibitor activity (GO:0030414)

Organism: Mus musculus
Source: miEAA, GO Annotations indirect mature

microRNAs (28):
- mmu-miR-106a-5p
- mmu-miR-106b-5p
- mmu-miR-130a-3p
- mmu-miR-130b-3p
- mmu-miR-17-5p
- mmu-miR-1903
- mmu-miR-19a-3p
- mmu-miR-19b-3p
- mmu-miR-20a-5p
- mmu-miR-20b-5p
- mmu-miR-291b-3p
- mmu-miR-301a-3p
- mmu-miR-301b-3p
- mmu-miR-3105-5p
- mmu-miR-329-5p
- mmu-miR-3473c
- mmu-miR-3572-3p
- mmu-miR-466f-3p
- mmu-miR-466q
- mmu-miR-467f
- mmu-miR-5101
- mmu-miR-669c-3p
- mmu-miR-684
- mmu-miR-7013-3p
- mmu-miR-721
- mmu-miR-7214-5p
- mmu-miR-7234-5p
- mmu-miR-93-5p
